microRNA set: positive regulation of mitotic cell cycle DNA replication (GO:1903465)
Species: Mus musculus
Database: miEAA, GO Annotations indirect mature

microRNAs (4):
mmu-miR-1192, mmu-miR-24-3p, mmu-miR-495-3p, mmu-miR-690
